proteasome assembly (GO:0043248)
Drosophila melanogaster, FlyEnrichr library GO Biological Process 2018

Set type: genes annotated to a Gene Ontology biological process

Genes (10):
- CG9588 (uncharacterized protein)
- Elp2 (Elongator complex protein 2)
- Hsp83 (Heat shock protein 83)
- PI31 (Proteasome inhibitor 31 kDa)
- Pomp (pomp)
- PSMG1 (Proteasome assembly chaperone 1)
- Rpn10 (Regulatory particle non-ATPase 10)
- Rpn13 (Regulatory particle non-ATPase 13)
- Rpn6 (Regulatory particle non-ATPase 6)
- Rpn9 (Regulatory particle non-ATPase 9)
